Organism: Homo sapiens
Source: Harmonizome dataset HMDB Metabolites of Enzymes
Set type: metabolite
Association: protein-metabolite associations by manual literature curation
Measurement: association by literature curation

Genes (34):
APOA1, APOA4, APOA5, APOB, APOC3, APOE, CD36, CEL, CES1, CETP, CPT1A, CPT1B, CPT2, DGAT1, DGAT2, LIPA, LIPC, LIPE, LIPF, LIPG, LPL, MGLL, MOGAT1, MOGAT2, MOGAT3,
MTTP, P4HB, PLB1, PNLIP, PNLIPRP1, PNLIPRP2, PNPLA3, PNPLA4, SLC27A1

Gene list: TG(14:0/22:6(4Z,7Z,10Z,13Z,16Z,19Z)/20:3(5Z,8Z,11Z))
Link: http://www.hmdb.ca/metabolites/HMDB42913
